Transcription factor: POU4F2 (POU class 4 homeobox 2)
Species: Homo sapiens
Database: ChEA3 tissue library, prostate
Content: genes co-expressed with the factor in samples of this tissue

Co-expressed genes (300):
FAM111B, DPPA5, SLITRK6, RP13-16H11.9, GUCY2D, ALDH3A2, SSX6P, LL22NC03-30E12.13, PLA2G3, KNOP1P5, BMP6P1, SSX9P, IGLVV-58, RGS2, RP4-725G10.4, AC005307.3, APLN, IQSEC2, RP11-20B24.3, CLRN3, SOCS2P2, SMPDL3A, AC010091.1, SSX3, AF277315.13,
KCTD9P6, VIL1, GUCY1A2, CTAG1B, CGB2, ABRACL, IGLVI-56, ZNF729, MAGEC2, CTAG1A, GRM8, CTD-3187F8.6, SSX2B, VN1R110P, DDX43P3, RP3-422G23.4, ZNF98, CCND1, SMC1B, PEG10, MAGEB2, IGLVIV-59, RP11-407N17.3, RP11-1E11.1, PRSS41,
SLC47A1P1, POM121L10P, CTAG2, SRRM3, HSPB1, DPEP3, ZNF492, RP11-746P2.3, CSRNP2, RP11-763B22.7, VN1R87P, PON1, ZNF681, RP11-402P6.15, MTND4P18, ANKRD26P1, TMT1A, MAGEA4, SSX2, GABRB1, JPH3, SV2A, ASB9, RP11-618I10.1, FOXO1B,
NKX2-5, KRAS, BP-21201H5.1, AC255093.1, RP1-142F18.2, ZBTB10, RSL24D1P3, ZNF789, TPTE, C2CD5, OTX2, RIBC2, DBX2, PXMP2, REPS1, ALG10B, GABRA1, MAGEL2, GAS2, TM4SF5, CILP2, NEMP1, GABRB2, RALGPS2, MZT1,
HBE1, AC152010.1, WDR17, CDKN1B, C5, GPR37, RBMY1D, MTND4P21, NUCKS1, LL22NC03-30E12.10, RP5-905H7.6, EPHA3, VGF, AC007136.1, LL0YNC03-29C1.1, RP11-111A24.1, CCKBR, DUX4L12, RP11-746P2.6, CNOT4P1, SGCZ, RP11-182E14.1, BNIP3P30, ZGRF1, HNF4G,
OR7C2, AKAP9, RP11-321E2.9, CTD-2555K7.1, USP17L17, YBX2, GFY, SLC25A5P9, WDR72, RP11-467P22.5, KRTAP6-3, AC007394.3, CYP51A1, USP17L21, CR769776.3, H4C4, RP11-756G12.1, ZNF716, RP11-435I3.1, GRIN2D, RP11-241F15.5, IRX5, AP001342.1, CASP3P1, PCDHA13,
AJ239321.3, GUSBP10, RP11-56P9.11, GXYLT1P3, ZNF676, AC104073.1, VN1R8P, RASA4, IDI1, PAPSS1, CYCSP41, PTH2, SLC38A4, HMGCS1, CAMK2D, MTCO3P7, OR9G9, IGHVII-78-1, RP11-373N22.4, ALDH1L2, HMOX2, COX6B1P1, RP11-468N14.09, PLEKHF2, ZNF723,
SLITRK1, ELL2P3, TBC1D3JP, HNF1A, VN1R85P, AC000362.1, NHSL1, SPDYC, AC136352.1, IRX3, RP11-357J22.1, CRLF1, NXF2, GON4L, OR7D4, RP11-206L10.17, CEP97, RP11-329N22.2, ASPM, SLC5A4P1, LKAAEAR1, IGHV7-81, TRAJ56, NEK2, RPL7L1P4,
OR5AN2P, TMT1B, RP11-241N4.2, MLLT10P2, RP11-769N21.2, OR2M3, NUDT21, FMO11P, VN1R10P, RP11-1217F2.22, AVPR1A, SETP15, TCF15, TMPO, PCDHA8, SLC17A1, MLLT10P1, DOK6, GS1-466O4.5, VN1R4, ZBTB41, RADX, OR8J2, RBMY2EP, AF146191.6,
FAR2, NUF2, WI2-88277B6.1, MTND6P16, HNRNPH3P1, RP11-187C18.3, SPINK1, AE000658.30, RP11-795A2.3, MTCO1P49, MICOS10P2, RP11-5P18.3, RP11-703P11.1, RP11-485O14.1, RP11-131J4.12, RP11-49I11.3, SIGLEC30P, RP11-359P18.5, RPL13AP, RPL32P33, CTB-186H2.2, RP11-864G5.8, TRAV7, OR2AI1P, MTND4LP5,
HNRNPA1, RCC2P3, RP11-21I4.3, RP5-947P14.2, OR8Q1P, CNGA3, AC016700.4, TTTY25P, MTND6P25, GLRA4, PPY2P, OR4V1P, RP11-622J9.1, TM6SF2, BNIP3P15, RP11-561N12.2, TNNI3, DEFB105B, AC005351.1, RP1-59B16.1, RP1-274L7.3, RP11-393N21.1, RP11-312B18.1, ASH2LP1, FEM1AP2,
ECM1P1, RP11-1081L13.3, MYO1A, CTD-2613O8.1, OR1H1P, RBM22P5, AC011998.4, OTOG, OR5AL2P, RP1-249C1.1, PYROXD1, RP11-389C8.1, RP1-232L24.4, CBX5, AC255093.2, EZHIP, RP11-530I17.2, KRT33B, A1CF, NCR3LG1, RP11-434D2.11, RP5-1119A7.11, FAM20B, AC062016.2, RP11-266I3.9
